Organism: Caenorhabditis elegans
Source: WormEnrichr library Coexpression Predicted GO Biological Process 2018
Set type: genes predicted for the term from their co-expression with genes already linked to it

Genes (200):
egl-44 eef-1A.2 dlg-1 zoo-1 hmr-1 pqn-80 acy-3 egl-15 col-121 R09E10.5 cdh-3 spat-3 fmi-1 lin-59 sma-1 pat-3 unc-68 cst-2 crb-1 spc-1 che-3 mig-15 jph-1 nab-1 deb-1
apa-2 let-268 nhr-25 syg-2 lam-1 ajm-1 col-99 egl-30 pkn-1 twk-11 ten-1 plx-2 unc-112 F43B10.1 cfi-1 madd-2 sca-1 pdi-2 daf-3 ZC190.4 mab-20 frm-2 cdh-4 chd-3 uggt-1
atgp-1 frm-3 lrp-2 hda-4 set-30 lin-17 ptp-3 let-2 dys-1 set-16 dep-1 slt-1 cam-1 blmp-1 atf-2 pxn-2 zag-1 zfp-1 sup-12 lam-2 C14B9.2 myrf-2 mig-10 let-19 unc-34
gap-2 unc-33 grdn-1 unc-51 jac-1 dpy-17 sax-3 epg-7 shn-1 lin-10 aex-3 epi-1 col-76 unc-73 snf-1 syg-1 lit-1 kin-20 tub-2 lrch-1 F47G4.4 ver-3 exc-7 lin-14 clec-78
rbc-1 pat-4 F14B4.1 mig-6 pry-1 syd-2 Y67D8C.9 afd-1 hsp-3 jmjd-3.1 unc-84 sup-37 ddr-1 eps-8 B0198.3 dsh-1 ptrn-1 unc-83 acn-1 mrp-1 unc-53 cbp-1 apl-1 mec-8 grh-1
ftt-2 coh-1 dcp-66 rrc-1 pha-4 egl-19 uig-1 lrk-1 unc-5 src-1 vab-3 let-526 unc-82 sma-9 emb-9 gei-4 unc-44 gck-4 rgl-1 kpc-1 dpy-23 unc-70 T04B8.5 let-805 klc-2
sid-3 tsp-14 asd-2 magi-1 nid-1 unc-6 unc-52 elks-1 sup-26 vab-10 gldi-7 ceh-20 let-413 bicd-1 dnj-7 ced-11 lgl-1 hlb-1 zfh-2 ttx-1 F26A10.2 atg-2 toca-1 alg-1 ldb-1
aat-3 vav-1 ebax-1 hbl-1 egl-46 dpy-27 sdn-1 gpb-1 plx-1 sqt-3 nsy-1 vab-19 dgn-1 rhgf-2 sor-1 pop-1 dpy-22 sec-16A.2 rho-1 crt-1 dre-1 rpm-1 tln-1 slo-1 gid-2

Set: negative regulation of epidermal growth factor receptor signaling pathway (GO:0042059)
